# P granule abnormal

Organism: Caenorhabditis elegans
Source: WormBase phenotype annotations

Localization or structural appearance of P-granules is altered compared to control. P-granules are cytoplasmic structures associated with germ nuclei in the C. elegans gonad, and are localized exclusively to germ cells, or germ cell precursors, throughout the life cycle.

Genes whose perturbation gives this phenotype (20):
- npp-10 (Nuclear pore complex protein Nup98): (RNAi) WBPaper00036107
- epg-3 (Ectopic P granules protein 3;Transmembrane protein 49): (allele) WBPaper00036384
- epg-4 (Ectopic P granules protein 4): (allele) WBPaper00036384
- npp-9 (Nuclear Pore complex Protein): (RNAi) WBPaper00036107
- csn-5 (COP9 signalosome complex subunit 5): (RNAi) WBPaper00005583
- par-2 (RING-type domain-containing protein): (RNAi) WBPaper00013493
- mex-6 (Zinc finger protein mex-6): (RNAi) WBPaper00032091
- mex-5 (Zinc finger protein mex-5): (RNAi) WBPaper00032091
- elli-1 (Enlarged germline granules protein 1): (allele) WBPaper00050743; (RNAi) WBPaper00050743
- par-3 (PDZ domain-containing protein;Partitioning defective protein 3): (RNAi) WBPaper00013493
- dlc-1 (Dynein light chain 1, cytoplasmic): (RNAi) WBPaper00064761
- glh-1 (ATP-dependent RNA helicase glh-1): (RNAi) WBPaper00038229
- laf-1 (ATP-dependent RNA helicase laf-1): (RNAi) WBPaper00046857
- npp-8 (Nucleoporin Nup133/Nup155-like C-terminal domain-containing protein;Nucleoporin Nup133/Nup155-like N-terminal domain-containing protein;Nucleoporin_N domain-containing protein): (RNAi) WBPaper00036107
- meg-1 (Protein meg-1): (allele) WBPaper00031440
- par-1 (Serine/threonine-protein kinase par-1): (allele) WBPaper00035176; (RNAi) WBPaper00013493
- oma-1 (CCCH-type zinc finger protein oma-1): (RNAi) WBPaper00027320
- larp-1 (La-related protein 1): (allele) WBPaper00031914
- npp-7 (RanBP2-type domain-containing protein): (RNAi) WBPaper00036107
- oma-2 (CCCH-type zinc finger protein oma-2): (RNAi) WBPaper00027320

Further genes annotated to more specific terms (42):
abts-1, air-1, atg-3, atg-4.1, atg-7, B0336.7, fasn-1, gpr-1, gpr-2, him-14, ima-3, lgg-1, lgg-2, lgg-3, lin-5, mbk-2, mei-1, mep-1, mes-1, mex-1, mex-3, nmy-2, nos-2, par-4, par-5,
par-6, pgl-1, pie-1, prmt-1, rpn-1, sepa-1, snr-1, snr-2, snr-3, snr-4, snr-5, snr-6, snr-7, spd-2, src-1, Y92H12A.8, Y92H12A.t1

Identifier: WBPhenotype:0001301
Parent terms: is a germ cell cytoplasmic morphology variant
Child terms with annotated genes: P granule localization defective (45); P granule degradation defective (1)
